Organism: Xenopus laevis
Source: Gene Ontology annotations
Aspect: molecular function
Evidence codes: IEA electronic annotation

Genes annotated directly (2):
- mthfr.L: enables, IEA
- mthfr.S: enables, IEA

GO term: methylenetetrahydrofolate reductase [NAD(P)H] activity
Catalysis of the reaction: (6S)-5-methyl-5,6,7,8-tetrahydrofolate + NAD(P)+ = (6R)-5,10-methylene-5,6,7,8-tetrahydrofolate + NAD(P)H + H+.
Identifier: GO:0004489
Synonyms: 5,10-methylenetetrahydrofolate reductase (FADH) activity; 5,10-methylenetetrahydrofolate reductase (FADH2) activity
Parent terms: is a oxidoreductase activity, acting on the CH-NH group of donors, NAD or NADP as acceptor
Child terms with annotated genes: methylenetetrahydrofolate reductase (NADPH) activity (2)
